Disease: smallpox
Species: Drosophila melanogaster
Database: Alliance of Genome Resources disease annotations
Description: A viral infectious disease that results in infection located in skin, has material basis in Variola virus (Orthopoxvirus variola), which is transmitted by droplets from oral, nasal or pharyngeal mucosa, transmitted by contact with the body fluids, or transmitted by fomites. The infection results in formation of lesions, first on the face, hands and forearms and later on the trunk.
Identifier: DOID:8736
Synonyms: variola; variolas
Parent terms: is a milker's nodule; is a Viral Skin Diseases
Evidence codes: IEA electronic annotation

Associated genes (1):
- CG7560 (uncharacterized protein): implicated via orthology, IEA based on MTHFR (Hsa)
